Organism: Mus musculus
Source: Mouse Genome Informatics, Mammalian Phenotype annotations of single-gene genotypes

Genes whose perturbation gives this phenotype (8):
- Sost (sclerostin): Sost<tm1Paz>/Sost<tm1Paz> PMID:18269310; Sost<tm1(KOMP)Vlcg>/Sost<tm1(KOMP)Vlcg> PMID:22886088; Sost<tm1(KOMP)Vlcg>/Sost<tm1(KOMP)Vlcg> PMID:20952383
- Siglec15 (sialic acid binding Ig-like lectin 15): Siglec15<tm1Yohi>/Siglec15<tm1Yohi> PMID:23238125
- Socs2 (suppressor of cytokine signaling 2): Socs2<tm1Vem>/Socs2<tm1Vem> PMID:18803233
- Pcolce (procollagen C-endopeptidase enhancer protein): Pcolce<tm1Dgr>/Pcolce<tm1Dgr> PMID:16354695
- Esr1 (estrogen receptor 1 (alpha)): Esr1<tm1Ksk>/Esr1<tm1Ksk> PMID:15283680
- Ctsk (cathepsin K): Ctsk<tm1Mbs>/Ctsk<tm1Mbs> PMID:16753017
- Esr2 (estrogen receptor 2 (beta)): Esr2<tm1Unc>/Esr2<tm1Unc> PMID:15283680
- P2ry13 (purinergic receptor P2Y, G-protein coupled 13): P2ry13<tm1Dgen>/P2ry13<tm1Dgen> PMID:20817122

Further genes annotated to more specific terms (2):
Cav1 Tnfsf11

Phenotype: increased compact bone area
increase in the total amount of cross-sectional area of compact bone tissue
Identifier: MP:0010967
Parent terms: is a abnormal compact bone area
Child terms with annotated genes: increased femoral compact bone area (2)
